microRNA: gga-miR-6586-5p
Species: Gallus gallus
Database: miRDB v6.0
Method: targets predicted by MirTarget, scored from 50 to 100; a score above 80 is most likely real

Predicted targets, score 80 to 90 (86):
- ADIPOQ (adiponectin, C1Q and collagen domain containing)
- ANK3 (ankyrin 3)
- AREL1 (apoptosis resistant E3 ubiquitin protein ligase 1)
- ARID5B (AT-rich interaction domain 5B)
- ARL5A (ADP ribosylation factor like GTPase 5A)
- ATG4C (autophagy related 4C cysteine peptidase)
- ATP8A2 (ATPase phospholipid transporting 8A2)
- BAG5 (BAG cochaperone 5)
- BCL2L13 (BCL2 like 13)
- BTG1 (BTG anti-proliferation factor 1)
- C18orf32 (C18orf32 homolog)
- CCDC169 (coiled-coil domain containing 169)
- CCDC43 (coiled-coil domain containing 43)
- CCSER1 (coiled-coil serine rich protein 1)
- CD151 (CD151 molecule)
- CMTR2 (cap methyltransferase 2)
- CREB1 (cAMP responsive element binding protein 1)
- CSF1R (colony stimulating factor 1 receptor)
- CSF2RB (colony stimulating factor 2 receptor beta common subunit)
- CTIF (CBP80/20-dependent translation initiation factor)
- CUL4B (cullin 4B)
- DDX6 (DEAD-box helicase 6)
- DEAF1 (DEAF1 transcription factor)
- ELOVL6 (ELOVL fatty acid elongase 6)
- ESM1 (endothelial cell specific molecule 1)
- EXOSC2 (exosome component 2)
- FAM162B (family with sequence similarity 162 member B)
- FAM219A (family with sequence similarity 219 member A)
- FAM3C (family with sequence similarity 3, member C)
- FHDC1 (FH2 domain containing 1)
- FHL3 (four and a half LIM domains 3)
- GID4 (GID complex subunit 4 homolog)
- GOLIM4 (golgi integral membrane protein 4)
- GREB1 (growth regulating estrogen receptor binding 1)
- GRIN2A (glutamate ionotropic receptor NMDA type subunit 2A)
- GSR (glutathione-disulfide reductase)
- H6PD (hexose-6-phosphate dehydrogenase (glucose 1-dehydrogenase))
- HCFC2 (host cell factor C2)
- HDGFRP2 (hepatoma-derived growth factor-related protein 2)
- HECW2 (HECT, C2 and WW domain containing E3 ubiquitin protein ligase 2)
- ICK (intestinal cell kinase)
- IKZF2 (IKAROS family zinc finger 2)
- INTS2 (integrator complex subunit 2)
- KAT7 (lysine acetyltransferase 7)
- KIAA0930 (KIAA0930)
- LBH (LBH regulator of WNT signaling pathway)
- LOC100857632 (multiple PDZ domain protein-like)
- LRRN1 (leucine rich repeat neuronal 1)
- METTL14 (methyltransferase like 14)
- MFAP3L (microfibrillar associated protein 3 like)
- MVB12B (multivesicular body subunit 12B)
- NARS2 (asparaginyl-tRNA synthetase 2, mitochondrial (putative))
- OPN4-1 (photopigment melanopsin-like)
- ORAI2 (ORAI calcium release-activated calcium modulator 2)
- OSBPL5 (oxysterol binding protein like 5)
- PDSS1 (prenyl (decaprenyl) diphosphate synthase, subunit 1)
- PHPT1 (phosphohistidine phosphatase 1)
- PKP2 (plakophilin 2)
- PNPLA2 (patatin like phospholipase domain containing 2)
- POLD3 (DNA polymerase delta 3, accessory subunit)
- POLR2J (polymerase (RNA) II (DNA directed) polypeptide J, 13.3kDa)
- PPP1R15B (protein phosphatase 1 regulatory subunit 15B)
- PRTG (protogenin)
- RAB32 (RAB32, member RAS oncogene family)
- RAB44 (RAB44, member RAS oncogene family)
- RBPJ (recombination signal binding protein for immunoglobulin kappa J region)
- RFLNA (refilin A)
- RFNG (RFNG O-fucosylpeptide 3-beta-N-acetylglucosaminyltransferase)
- RGS4 (regulator of G-protein signaling 4)
- SAMD12 (sterile alpha motif domain containing 12)
- SBDS (SBDS ribosome maturation factor)
- SGTB (small glutamine rich tetratricopeptide repeat containing beta)
- SLF1 (SMC5-SMC6 complex localization factor 1)
- SMIM15 (small integral membrane protein 15)
- STUM (stum, mechanosensory transduction mediator)
- SYT11 (synaptotagmin 11)
- TAOK1 (TAO kinase 1)
- TASP1 (taspase 1)
- TNFRSF13B (TNF receptor superfamily member 13B)
- UBN2 (ubinuclein 2)
- UHRF1 (ubiquitin like with PHD and ring finger domains 1)
- URB2 (URB2 ribosome biogenesis 2 homolog (S. cerevisiae))
- WDR33 (WD repeat domain 33)
- WDTC1 (WD and tetratricopeptide repeats 1)
- ZBTB18 (zinc finger and BTB domain containing 18)
- ZNF365 (zinc finger protein 365)

Predicted targets, score 90 to 100 (40):
- KCNQ5 (potassium voltage-gated channel subfamily Q member 5)
- ATP2A2 (ATPase sarcoplasmic/endoplasmic reticulum Ca2+ transporting 2)
- XKR6 (XK related 6)
- SPATA2 (spermatogenesis associated 2)
- ANKRD52 (ankyrin repeat domain 52)
- GALNT12 (polypeptide N-acetylgalactosaminyltransferase 12)
- LOC416086 (monocarboxylate transporter 2-like)
- MCU (mitochondrial calcium uniporter)
- RBM15 (RNA binding motif protein 15)
- KICS2 (KICSTOR subunit 2)
- VCPKMT (valosin containing protein lysine methyltransferase)
- CUL1 (cullin 1)
- PPP3CA (protein phosphatase 3, catalytic subunit, alpha isozyme)
- PLXND1 (plexin D1)
- TNIK (TRAF2 and NCK interacting kinase)
- STK32A (serine/threonine kinase 32A)
- SNAPIN (SNAP associated protein)
- CLOCK (clock circadian regulator)
- NET1 (neuroepithelial cell transforming 1)
- SCG5 (secretogranin V)
- TMEM259 (transmembrane protein 259)
- RASL10B (RAS like family 10 member B)
- GIGYF2 (GRB10 interacting GYF protein 2)
- LRRC1 (leucine rich repeat containing 1)
- SOX11 (SRY-box 11)
- ASH2L (ASH2 like histone lysine methyltransferase complex subunit)
- MLLT1 (MLLT1, super elongation complex subunit)
- GABRA3 (gamma-aminobutyric acid type A receptor alpha3 subunit)
- CCNA1 (cyclin A1)
- FOXO1 (forkhead box O1)
- PPP6R3 (protein phosphatase 6 regulatory subunit 3)
- CLASP1 (cytoplasmic linker associated protein 1)
- C6orf89 (C6orf89 homolog)
- PGM2 (phosphoglucomutase 2)
- PQLC3 (PQ loop repeat containing 3)
- FAM168B (family with sequence similarity 168 member B)
- SLC35E1 (solute carrier family 35 member E1)
- DAB1 (DAB1, reelin adaptor protein)
- ADCY5 (adenylate cyclase 5)
- PTPN2 (protein tyrosine phosphatase non-receptor type 2)

Transcript models since retired from RefSeq, score 80 or more (84):
XM_004936919, XM_004938330, XM_015275975, XM_015276115, XM_015276116, XM_015276846, XM_015276851, XM_015278324, XM_015278427, XM_015278535, XM_015279206, XM_015280803, XM_015280804, XM_015280805, XM_015280806, XM_015280807, XM_015281890, XM_015283863, XM_015284526, XM_015284905, XM_015284906, XM_015285386, XM_015286779, XM_015286784, XM_015286785,
XM_015286805, XM_015286807, XM_015287683, XM_015287771, XM_015288066, XM_015288072, XM_015288121, XM_015288128, XM_015288379, XM_015288380, XM_015288381, XM_015288382, XM_015288384, XM_015289489, XM_015289832, XM_015290007, XM_015290008, XM_015290009, XM_015290011, XM_015290012, XM_015290013, XM_015290014, XM_015290015, XM_015290016, XM_015290017,
XM_015290018, XM_015290021, XM_015290022, XM_015290919, XM_015290922, XM_015290924, XM_015290931, XM_015290932, XM_015290933, XM_015290934, XM_015290935, XM_015290936, XM_015291525, XM_015292118, XM_015293116, XM_015293332, XM_015293940, XM_015294035, XM_015294250, XM_015294508, XM_015294509, XM_015294716, XM_015295709, XM_015297072, XM_015298004,
XM_015299047, XM_015299362, XM_015299507, XM_015301618, XM_015301620, XM_417506, XM_420471, XM_421367, XM_426211
